CHRNB2 IDG ionchannel ARCHS4 coexpression
Homo sapiens, Enrichr library ARCHS4 IDG Coexp

Set type: genes whose expression correlates most with the named gene across public RNA-seq samples
Resource: http://amp.pharm.mssm.edu/archs4

Genes (299):
ADAM11, ADAM22, ADCY1, ADGRB2, ADGRL1, AGAP2, AK5, ANK2, APBA1, APBA2, APBB1, APC2, APLP1, ARHGDIG, ARHGEF4, ARHGEF9, ARNT2, ASPHD1, ASPNAT, ASTN1, ATCAY, ATP1A3, ATP2B2, ATP2B3, ATP6V0A1,
ATP6V0E2, ATP6V1G2, ATP8A2, ATP9A, B3GAT1, B4GALNT1, B4GAT1, BMERB1, BRSK1, BRSK2, BSN, C14orf132, CA11, CABP1, CACNA1B, CACNG3, CACNG7, CADM3, CALM1, CALM3, CALY, CAMK2A, CAMK2B, CAMKK2, CAMKV,
CASKIN1, CDH22, CDK5R1, CDK5R2, CELF3, CEND1, CHD5, CHN1, CHRM1, CHST1, CLIP3, CLSTN1, CLSTN3, CLVS2, CNTN1, CNTNAP1, CORO2B, CPLX1, CPLX2, CPNE6, CRMP1, CTNNA2, CTNND2, DCLK1, DCTN1,
DDN, DIRAS1, DIRAS2, DLG4, DLGAP1, DLGAP3, DNAJC6, DNM1, DOCK3, DPYSL5, DUSP8, DYNC1I1, ELAVL3, ENC1, ENO2, EPB41L1, FAIM2, FAM131B, FAM163B, FAM219A, FXYD6, GABBR1, GABRD, GAD2, GALNT17,
GDI1, GNAO1, GNAS, GNG3, GOLGA7B, GPR162, GPRIN1, GRIK5, GRIN1, GRIN2C, HCN2, HECTD4, HPCA, HPCAL4, HRH3, HS6ST3, HSPA12A, IDS, INA, IQSEC2, IQSEC3, JPH3, JPH4, KALRN, KCNA1,
KCNA2, KCNC1, KCNH3, KCNJ4, KCNJ9, KCNQ2, KCNT1, KIAA0513, KIAA1549L, KIF1A, KIF1B, KIF3C, KIF5A, KIF5C, KLC1, KLC2, KNDC1, L1CAM, LGI3, LHFPL4, LINGO1, LMTK3, LONRF2, LRTM2, LYNX1,
MAP1A, MAP2, MAPK8IP1, MAPK8IP2, MAPRE3, MAPT, MCF2L, MGAT5B, MTURN, NACAD, NAPB, NCAM1, NCDN, NCS1, NDFIP1, NDRG4, NFASC, NGEF, NMNAT2, NOS1AP, NPTXR, NRGN, NRXN2, NRXN3, NSG2,
NYAP1, OGDHL, OLFM1, OPCML, PACSIN1, PAFAH1B1, PAK3, PALM, PCDHGC5, PCSK1N, PDXP, PDZD4, PGBD5, PHF24, PHYHIP, PI4KA, PIANP, PIP4K2B, PITPNM3, PNMA3, PNMA8A, PNMA8B, PODXL2, PPFIA2, PPFIA3,
PPP2R2C, PPP2R5B, PRKAR1B, PRKCZ, PRPH, PRR36, PRRT1, PRRT2, PSD, PSD3, PTPN5, PTPRN2, RAB3A, RAB6B, RAP1GAP, RAPGEF4, RASGRF1, RBFOX1, RCAN2, REEP2, RIMKLA, RIMS3, RIMS4, RP3-403A15.5, RP5-1187M17.10,
RPH3A, RTN1, RTN3, RUNDC3A, SCAMP5, SCN2B, SCN3B, SCN8A, SEPTIN3, SEPTIN5, SEZ6L2, SH3GL2, SHC3, SHISA7, SLC12A5, SLC17A7, SLC22A17, SLC6A17, SLC6A7, SLC8A2, SNAP25, SNAP91, SNCB, SNPH, SPTAN1,
SPTBN2, SPTBN4, SRCIN1, ST8SIA3, STMN3, STX1A, STX1B, STXBP1, SULT4A1, SV2A, SV2B, SVOP, SYBU, SYN1, SYN2, SYNGR1, SYNGR3, SYNJ1, SYT1, SYT11, SYT7, TAGLN3, THRA, TMEM130, TMEM151A,
TMEM151B, TMEM178B, TMEM179, TMEM59L, TMEM63C, TMOD2, TPPP, TSPAN7, TSPYL4, TTBK1, TTC9B, TUBB2A, TUBB2B, TUBB3, TUBB4A, UCHL1, UNC13A, UNC5A, VAMP2, VSNL1, VSTM2B, VXN, YWHAG, YWHAH
